Organism: Danio rerio
Source: Alliance of Genome Resources disease annotations
Evidence codes: IEA electronic annotation

Associated genes (8):
- anxa5a (annexin A5a): marker via orthology, IEA based on ANXA5 (Hsa)
- anxa5b (annexin A5b): marker via orthology, IEA based on ANXA5 (Hsa)
- nphs2 (NPHS2 stomatin family member, podocin): implicated via orthology, IEA based on NPHS2 (Hsa)
- nr3c1 (nuclear receptor subfamily 3, group C, member 1 (glucocorticoid receptor)): marker via orthology, IEA based on NR3C1 (Hsa)
- pla2g7 (phospholipase A2, group VII (platelet-activating factor acetylhydrolase, plasma)): implicated via orthology, IEA based on PLA2G7 (Hsa)
- plce1 (phospholipase C, epsilon 1): implicated via orthology, IEA based on PLCE1 (Hsa)
- trpc6a (transient receptor potential cation channel, subfamily C, member 6a): implicated via orthology, IEA based on TRPC6 (Hsa)
- trpc6b (transient receptor potential cation channel, subfamily C, member 6b): implicated via orthology, IEA based on TRPC6 (Hsa)

Disease: nephrotic syndrome type 2
A familial nephrotic syndrome characterized by steroid resistance and childhood onset of proteinuria, hypoalbuminemia, hyperlipidemia, and edema that has material basis in homozygous or compound heterozygous mutation in the NPHS2 gene encoding podocin on chromosome 1q25-q31.
Identifier: DOID:0080379
Synonyms: NPHS2; NPHS2-related condition; SRN1; steroid-resistant nephrotic syndrome; steroid-resistant nephrotic syndrome, autosomal recessive; steroid-resistant nephrotic syndrome, familial idiopathic
Parent terms: is a autosomal recessive disease; is a focal segmental glomerulosclerosis; is a familial nephrotic syndrome
